Disease: autosomal recessive polycystic kidney disease
Species: Caenorhabditis elegans
Database: Alliance of Genome Resources disease annotations
Description: A polycystic kidney disease characterized by the presence of multiple cysts located in the kidney resulting from ciliopathy that disrupts the function of primary cilium, inherited in an autosomal recessive fashion.
Identifier: DOID:0110861
Synonyms: AR-PKD; ARPKD; autosomal recessive polycystic kidney; polycystic kidney disease, infantile, type I
Parent terms: is a autosomal recessive disease; is a polycystic kidney disease
Evidence codes: IEA electronic annotation

Associated genes (16):
- mks-3 (Meckelin): implicated via orthology, IEA based on Tmem67 (Rno)
- bcc-1 (SAM domain-containing protein): implicated via orthology, IEA based on Bicc1 (Mmu)
- abts-4 (Anion exchange protein): marker via orthology, IEA based on Slc4a2 (Rno)
- akt-2 (Serine/threonine-protein kinase akt-2): implicated via orthology, IEA based on Akt1 (Rno)
- cdc-25.4 (M-phase inducer phosphatase): marker via orthology, IEA based on CDC25A (Hsa), Cdc25a (Rno) | implicated via orthology, IEA based on Cdc25a (Rno)
- akt-1 (Serine/threonine-protein kinase akt-1): implicated via orthology, IEA based on Akt1 (Rno)
- arl-3 (ADP-ribosylation factor-like protein 3): implicated via orthology, IEA based on Arl3 (Mmu)
- let-363 (Target of rapamycin homolog): implicated via orthology, IEA based on Mtor (Rno)
- acn-1 (Inactive angiotensin-converting enzyme-related protein): marker via orthology, IEA based on Ace (Rno)
- cyp-29A3 (Cytochrome P450): marker via orthology, IEA based on Cyp4a2 (Rno), Cyp4a8 (Rno)
- osm-5 (Intraflagellar transport protein 88 homolog): implicated via orthology, IEA based on Ift88 (Mmu)
- cdc-25.1 (M-phase inducer phosphatase cdc-25.1): marker via orthology, IEA based on CDC25A (Hsa)
- age-1 (Phosphatidylinositol 3-kinase age-1): marker via orthology, IEA based on Pik3ca (Rno)
- cdc-25.3 (M-phase inducer phosphatase cdc-25.3): marker via orthology, IEA based on CDC25A (Hsa), Cdc25a (Rno) | implicated via orthology, IEA based on Cdc25a (Rno)
- nekl-2 (Serine/threonine-protein kinase nekl-2): implicated via orthology, IEA based on Nek8 (Mmu)
- algn-9 (Alpha-1,2-mannosyltransferase algn-9): implicated via orthology, IEA based on ALG9 (Hsa)
